positive regulation of vascular wound healing
Macaca mulatta, Gene Ontology annotations

Any process that increases the rate, frequency, or extent of blood vessel formation when new vessels emerge from the proliferation of pre-existing blood vessels and contribute to the series of events that restore integrity to damaged vasculature.

Identifier: GO:0035470
Parent terms: is a positive regulation of angiogenesis; is a regulation of vascular wound healing; is a positive regulation of wound healing
Regulates: positively regulates vascular wound healing
Aspect: biological process
Evidence codes: IEA electronic annotation

Genes annotated directly (3):
- FOXC2 (forkhead box C2): involved in, IEA
- SMOC2 (SPARC related modular calcium binding 2): involved in, IEA
- XBP1 (X-box binding protein 1): involved in, IEA
